Organism: Schizosaccharomyces pombe
Source: Gene Ontology annotations
Aspect: biological process
Evidence codes: IBA biological aspect of ancestor

Genes annotated directly (1):
- pkp1: involved in, IBA

GO term: regulation of pyruvate decarboxylation to acetyl-CoA
Any process that modulates the frequency, rate or extent of the chemical reactions and pathways resulting in the formation of acetyl-CoA from pyruvate. In most organisms, this pathway links glycolysis to the TCA cycle, by a series of three reactions carried out by a multisubunit complex called the 'pyruvate dehydrogenase complex', even though pyruvate dehydrogenase activity describes only one of those reactions.
Identifier: GO:0010510
Synonyms: regulation of acetyl-CoA biosynthetic process from pyruvate
Parent terms: is a regulation of acyl-CoA biosynthetic process
Regulates: regulates pyruvate decarboxylation to acetyl-CoA
